Organism: Homo sapiens
Source: Harmonizome dataset HuGE Navigator Gene-Phenotype Associations
Set type: phenotype
Association: gene-phenotype associations by automated GWAS curation
Measurement: genetic association by text-mining

Genes (21):
- AR (androgen receptor)
- BDNF (brain derived neurotrophic factor)
- CAMKK2 (calcium/calmodulin dependent protein kinase kinase 2)
- CNTNAP2 (contactin associated protein 2)
- COMT (catechol-O-methyltransferase)
- DRD4 (dopamine receptor D4)
- ESR1 (estrogen receptor 1)
- ESR2 (estrogen receptor 2)
- GAD1 (glutamate decarboxylase 1)
- GRPR (gastrin releasing peptide receptor)
- HTR1A (5-hydroxytryptamine receptor 1A)
- MAOA (monoamine oxidase A)
- MED12 (mediator complex subunit 12)
- NPY (neuropeptide Y)
- P2RX4 (purinergic receptor P2X 4)
- P2RX7 (purinergic receptor P2X 7)
- RGS2 (regulator of G protein signaling 2)
- SLC6A2 (solute carrier family 6 member 2)
- SLC6A3 (solute carrier family 6 member 3)
- SLC6A4 (solute carrier family 6 member 4)
- TMEM132D (transmembrane protein 132D)

Gene set: Phobic Disorders
